regulation of ERK1 and ERK2 cascade
Gallus gallus, Gene Ontology annotations

Any process that modulates the frequency, rate or extent of signal transduction mediated by the ERK1 and ERK2 cascade.

Identifier: GO:0070372
Synonyms: regulation of ERK1 and ERK2 signaling pathway; regulation of ERK1 and ERK2 signalling pathway; regulation of ERK1/2 cascade
Parent terms: is a regulation of MAPK cascade
Regulates: regulates ERK1 and ERK2 cascade
Child terms with annotated genes: negative regulation of ERK1 and ERK2 cascade (30); positive regulation of ERK1 and ERK2 cascade (85)
Aspect: biological process
Evidence codes: IBA biological aspect of ancestor; IEA electronic annotation; ISS sequence or structural similarity

Genes annotated directly (6):
- EPHB1 (EPH receptor B1): involved in, IEA; ISS
- EPHA7 (EPH receptor A7): involved in, IEA; ISS
- FAM83D (family with sequence similarity 83, member D): involved in, IBA
- STYX (serine/threonine/tyrosine interacting protein): involved in, IBA; IEA
- SYK (spleen associated tyrosine kinase): involved in, ISS
- ROS1 (ROS proto-oncogene 1, receptor tyrosine kinase): involved in, IEA; ISS

Genes annotated directly: involved in, IEA (11):
- APIP (APAF1 interacting protein)
- CYR61 (cysteine rich angiogenic inducer 61)
- EPHA2 (EPH receptor A2)
- ERBB2 (erb-b2 receptor tyrosine kinase 2)
- FN1 (fibronectin 1)
- PKHD1 (polycystic kidney and hepatic disease 1 (autosomal recessive))
- PTPN6 (protein tyrosine phosphatase non-receptor type 6)
- RASGRP1 (RAS guanyl releasing protein 1)
- TRAF7 (TNF receptor associated factor 7)
- YWHAZ (tyrosine 3-monooxygenase/tryptophan 5-monooxygenase activation protein zeta)
- ZDHHC17 (zinc finger DHHC-type containing 17)

Further genes annotated to more specific terms (112):
- A0A8V0XIK0
- A0A8V0XN35
- A0A8V0Y811
- A0A8V0ZCF9
- AAED1 (AhpC/TSA antioxidant enzyme domain containing 1)
- ACKR3 (atypical chemokine receptor 3)
- ADCYAP1 (adenylate cyclase activating polypeptide 1)
- ADIPOQ (adiponectin, C1Q and collagen domain containing)
- ALKAL2 (ALK and LTK ligand 2)
- APP (amyloid beta precursor protein)
- ARHGAP8 (Rho GTPase activating protein 8)
- BMP2 (bone morphogenetic protein 2)
- BRAF (B-Raf proto-oncogene, serine/threonine kinase)
- CALCR (calcitonin receptor)
- CARD9 (caspase recruitment domain family member 9)
- CD36 (CD36 molecule)
- CD44 (CD44 molecule)
- CD74 (CD74 molecule)
- CRKL (CRK like proto-oncogene, adaptor protein)
- CSF1R (colony stimulating factor 1 receptor)
- DAB2IP (DAB2 interacting protein)
- DLG1 (discs large MAGUK scaffold protein 1)
- DNAJC27 (DnaJ heat shock protein family (Hsp40) member C27)
- DSTYK (dual serine/threonine and tyrosine protein kinase)
- DUSP10 (dual specificity phosphatase 10)
- DUSP15 (dual specificity phosphatase 15)
- DUSP26 (dual specificity phosphatase 26)
- DUSP29 (dual specificity phosphatase 29)
- DUSP3 (dual specificity phosphatase 3)
- DUSP4 (dual specificity phosphatase 4)
- EGFR (epidermal growth factor receptor)
- EPHA4 (EPH receptor A4)
- EPHB2 (EPH receptor B2)
- ERBB4 (erb-b2 receptor tyrosine kinase 4)
- EZR (ezrin)
- FERMT2 (fermitin family member 2)
- FFAR4 (free fatty acid receptor 4)
- FGB (fibrinogen beta chain)
- FGF19 (fibroblast growth factor 19)
- FGF23 (fibroblast growth factor 23)
- FGF4 (fibroblast growth factor 4)
- FGFR3 (fibroblast growth factor receptor 3)
- FGFR4 (fibroblast growth factor receptor 4)
- FGG (fibrinogen gamma chain)
- FLCN (folliculin)
- FLT4 (fms related tyrosine kinase 4)
- FSHR (follicle stimulating hormone receptor)
- GAREM1 (GRB2 associated regulator of MAPK1 subtype 1)
- GCG (glucagon)
- GPER1 (G protein-coupled estrogen receptor 1)
- GPNMB (glycoprotein nmb)
- GPR55 (G protein-coupled receptor 55)
- HAND2 (heart and neural crest derivatives expressed 2)
- HRAS (HRas proto-oncogene, GTPase)
- IGF1 (insulin like growth factor 1)
- ITGB1BP1 (integrin subunit beta 1 binding protein 1)
- KDR (kinase insert domain receptor)
- LOC107051449 (beta-arrestin-1)
- MAP2K1 (mitogen-activated protein kinase kinase 1)
- MAP3K12 (mitogen-activated protein kinase kinase kinase 12)
- MC5R (melanocortin 5 receptor)
- MFHAS1 (malignant fibrous histiocytoma amplified sequence 1)
- MIF (macrophage migration inhibitory factor)
- MISO1 (mitochondrial inner membrane subdomain organizer 1)
- MOS (v-mos Moloney murine sarcoma viral oncogene homolog)
- NDRG4 (NDRG family member 4)
- NGF (nerve growth factor)
- NOTCH1 (notch 1)
- NOTCH2 (notch 2)
- NPS (neuropeptide S)
- NPSR1 (neuropeptide S receptor 1)
- NRG1 (neuregulin 1)
- NTRK1 (neurotrophic receptor tyrosine kinase 1)
- OSGIN1 (oxidative stress induced growth inhibitor 1)
- P2RY6 (pyrimidinergic receptor P2Y6)
- PDE8A (phosphodiesterase 8A)
- PDE8B (phosphodiesterase 8B)
- PDGFC (platelet derived growth factor C)
- PDGFD (platelet derived growth factor D)
- PDGFRB (platelet derived growth factor receptor beta)
- PHB2 (prohibitin 2)
- PLA2G5 (phospholipase A2 group V)
- PRKCZ (protein kinase C zeta)
- PTK2B (protein tyrosine kinase 2 beta)
- PTPN1 (protein tyrosine phosphatase non-receptor type 1)
- PTPN11 (protein tyrosine phosphatase non-receptor type 11)
- PTPN2 (protein tyrosine phosphatase non-receptor type 2)
- PTPN22 (protein tyrosine phosphatase non-receptor type 22)
- PTPRC (protein tyrosine phosphatase, receptor type C)
- PTPRR (protein tyrosine phosphatase, receptor type R)
- RAMP3 (receptor activity modifying protein 3)
- RAPGEF2 (Rap guanine nucleotide exchange factor 2)
- SEMA6A (semaphorin 6A)
- SEMA7A (semaphorin 7A)
- SERPINF2 (serpin family F member 2)
- SLC9A3R1 (SLC9A3 regulator 1)
- SPRED1 (sprouty related EVH1 domain containing 1)
- SPRY1 (sprouty RTK signaling antagonist 1)
- SPRY2 (sprouty RTK signaling antagonist 2)
- SPRY3 (sprouty RTK signaling antagonist 3)
- SPRY4 (sprouty RTK signaling antagonist 4)
- SRC (SRC proto-oncogene, non-receptor tyrosine kinase)
- TEK (TEK receptor tyrosine kinase)
- THPO (thrombopoietin)
- TIRAP (TIR domain containing adaptor protein)
- TLR4 (toll like receptor 4)
- TNFAIP8L3 (TNF alpha induced protein 8 like 3)
- TNFRSF11A (TNF receptor superfamily member 11a)
- TNFSF11 (tumor necrosis factor superfamily member 11)
- TNIP1 (TNFAIP3 interacting protein 1)
- TREM2 (triggering receptor expressed on myeloid cells 2)
- TRPV4 (transient receptor potential cation channel subfamily V member 4)
